# SU9516

Organism: Homo sapiens
Source: DSigDB
Evidence: PubChem bioassay activity

Targets (32):
- CDK5 (cyclin dependent kinase 5)
- SLC5A7 (solute carrier family 5 member 7)
- ATXN2 (ataxin 2): Potency 2.8184 uM
- SLK (STE20 like kinase)
- KCNQ1 (potassium voltage-gated channel subfamily Q member 1)
- PAX8 (paired box 8)
- CYP3A4 (cytochrome P450 family 3 subfamily A member 4): Potency 0.7943 uM
- THPO (thrombopoietin): Potency 10.0 uM
- NR1I2 (nuclear receptor subfamily 1 group I member 2)
- MDM2 (MDM2 proto-oncogene)
- STK33 (serine/threonine kinase 33): EC50_uM 7.734 uM
- MAP3K5 (mitogen-activated protein kinase kinase kinase 5)
- IL1B (interleukin 1 beta)
- STK16 (serine/threonine kinase 16)
- NFE2L2 (NFE2 like bZIP transcription factor 2): Potency 18.3564 uM
- DRD1 (dopamine receptor D1)
- NR5A2 (nuclear receptor subfamily 5 group A member 2)
- SMARCA2 (SWI/SNF related BAF chromatin remodeling complex subunit ATPase 2)
- BAZ2B (bromodomain adjacent to zinc finger domain 2B): Potency 50.1187 uM
- NR5A1 (nuclear receptor subfamily 5 group A member 1)
- MDM4 (MDM4 regulator of p53)
- AHR (aryl hydrocarbon receptor)
- GSK3A (glycogen synthase kinase 3 alpha)
- CFTR (CF transmembrane conductance regulator)
- GSK3B (glycogen synthase kinase 3 beta): EC50_uM 0.6123 uM
- MTOR (mechanistic target of rapamycin kinase): Potency 6.5614 uM; Potency 10.3992 uM
- CDK5R1 (cyclin dependent kinase 5 regulatory subunit 1)
- PRKN (parkin RBR E3 ubiquitin protein ligase): Potency 23.1093 uM
- MAPT (microtubule associated protein tau): Potency 14.1254 uM
- MPHOSPH8 (M-phase phosphoprotein 8): Potency 44.6684 uM
- TDP1 (tyrosyl-DNA phosphodiesterase 1): Potency 1.1582 uM; Potency 1.7783 uM; Potency 1.9953 uM; Potency 2.5929 uM
- NR2E3 (nuclear receptor subfamily 2 group E member 3): IC50 1.194 uM
